sensory peripheral neuropathy
Drosophila melanogaster, Alliance of Genome Resources disease annotations

A neuropathy that involves damage to sensory nerves of the peripheral nervous system.

Identifier: DOID:2491
Synonyms: sensory neuropathy
Parent terms: is a polyneuropathy; is a neuropathy
Evidence codes: IEA electronic annotation

Associated genes (3):
- CCT5 (Chaperonin containing TCP1 subunit 5): implicated, CEA (P{NIG.8439R}unspecified) PMID:27929117; CEA (P{KK108095}unspecified) PMID:27929117
- CCT7 (Chaperonin containing TCP1 subunit 7): implicated, CEA (P{KK101540}unspecified) PMID:27929117
- HisRS (Histidyl-tRNA synthetase): implicated via orthology, IEA based on hars-1 (Cel)
